GO term: synaptonemal complex
Species: Dictyostelium discoideum
Database: Gene Ontology annotations
Description: A proteinaceous scaffold found between homologous chromosomes during meiosis. It consists of 2 lateral elements and a central element, all running parallel to each other. Transverse filaments connect the lateral elements to the central element.
Identifier: GO:0000795
Parent terms: is a synaptonemal structure
Aspect: cellular component
Evidence codes: IBA biological aspect of ancestor; IEA electronic annotation

Genes annotated directly (1):
- DDB_G0269498 (hypothetical protein): colocalizes with, IBA | located in, IEA
